Organism: Homo sapiens
Source: Harmonizome dataset GO Molecular Function Annotations 2025
Set type: molecular function
Association: gene-molecular function associations from curated gene annotations
Measurement: association by literature curation

Genes (13):
- ACTN2 (actinin alpha 2)
- ANKRD1 (ankyrin repeat domain 1)
- ANKRD23 (ankyrin repeat domain 23)
- CALM1 (calmodulin 1)
- CALM2 (calmodulin 2)
- CALM3 (calmodulin 3)
- CAMK2D (calcium/calmodulin dependent protein kinase II delta)
- CAPN3 (calpain 3)
- MYBPC1 (myosin binding protein C1)
- MYBPC3 (myosin binding protein C3)
- OBSCN (obscurin, cytoskeletal calmodulin and titin-interacting RhoGEF)
- TCAP (titin-cap)
- TRIM63 (tripartite motif containing 63)

Gene list: titin binding
Interacting selectively and non-covalently with titin, any of a family of giant proteins found in striated and smooth muscle. In striated muscle, single titin molecules span half the sarcomere, with their N- and C-termini in the Z-disc and M-line, respectively. (Gene Ontology, GO_0031432)
Link: http://amigo.geneontology.org/amigo/term/GO:0031432
